BL460 (RBM14)
Homo sapiens, Harmonizome dataset NURSA Protein Complexes

Set type: protein complex
Association: protein-protein complex associations by identification of protein in complex recovered using IP-MS
Measurement: protein complex by immuno-precipitation followed by mass spectrometry

Genes (133):
- ELOB (elongin B)
- HRNR (hornerin)
- PPIB (peptidylprolyl isomerase B)
- SNRPD3 (small nuclear ribonucleoprotein D3 polypeptide)
- HSPA6 (heat shock protein family A (Hsp70) member 6)
- EEF1A2 (eukaryotic translation elongation factor 1 alpha 2)
- ELAVL1 (ELAV like RNA binding protein 1)
- RPS3 (ribosomal protein S3)
- PRDX1 (peroxiredoxin 1)
- TXN (thioredoxin)
- MYH9 (myosin heavy chain 9)
- DHX9 (DExH-box helicase 9)
- PPIA (peptidylprolyl isomerase A)
- RPS23 (ribosomal protein S23)
- TUBB4B (tubulin beta 4B class IVb)
- RPS16 (ribosomal protein S16)
- DHX15 (DEAH-box helicase 15)
- ACTB (actin beta)
- RPS8 (ribosomal protein S8)
- HNRNPM (heterogeneous nuclear ribonucleoprotein M)
- RPL8 (ribosomal protein L8)
- RPL17P39 (ribosomal protein L17 pseudogene 39)
- CDSN (corneodesmosin)
- IARS1 (isoleucyl-tRNA synthetase 1)
- HSP90AA1 (heat shock protein 90 alpha family class A member 1)
- VIM (vimentin)
- NAPSA (napsin A aspartic peptidase)
- EEF1A1 (eukaryotic translation elongation factor 1 alpha 1)
- U2AF1 (U2 small nuclear RNA auxiliary factor 1)
- RPL27 (ribosomal protein L27)
- SRP14 (signal recognition particle 14)
- RPS18 (ribosomal protein S18)
- RPS27A (ribosomal protein S27a)
- RPS25 (ribosomal protein S25)
- RPL35 (ribosomal protein L35)
- RRP1B (ribosomal RNA processing 1B)
- RPL11 (ribosomal protein L11)
- RPL21 (ribosomal protein L21)
- RPL18 (ribosomal protein L18)
- RPL23A (ribosomal protein L23a)
- PCBP2 (poly(rC) binding protein 2)
- OGDH (oxoglutarate dehydrogenase)
- RPS7 (ribosomal protein S7)
- HNRNPK (heterogeneous nuclear ribonucleoprotein K)
- ACTA1 (actin alpha 1, skeletal muscle)
- RPLP2 (ribosomal protein lateral stalk subunit P2)
- DLD (dihydrolipoamide dehydrogenase)
- DDX21 (DExD-box helicase 21)
- HSP90B1 (heat shock protein 90 beta family member 1)
- HSPA5 (heat shock protein family A (Hsp70) member 5)
- SMARCC2 (SWI/SNF related BAF chromatin remodeling complex subunit C2)
- NUMA1 (nuclear mitotic apparatus protein 1)
- RPS17 (ribosomal protein S17)
- RPS19 (ribosomal protein S19)
- HSPB1 (heat shock protein family B (small) member 1)
- NPM1 (nucleophosmin 1)
- RPL7 (ribosomal protein L7)
- HSP90AB1 (heat shock protein 90 alpha family class B member 1)
- CCAR2 (cell cycle and apoptosis regulator 2)
- RPLP0 (ribosomal protein lateral stalk subunit P0)
- LYZ (lysozyme)
- CSTA (cystatin A)
- ACTC1 (actin alpha cardiac muscle 1)
- EXOSC10 (exosome component 10)
- S100A9 (S100 calcium binding protein A9)
- H1-1 (H1.1 linker histone, cluster member)
- H2BC10 (H2B clustered histone 10)
- HSPA8 (heat shock protein family A (Hsp70) member 8)
- TUBA3E (tubulin alpha 3e)
- RPS11 (ribosomal protein S11)
- ANXA2 (annexin A2)
- PCBP1 (poly(rC) binding protein 1)
- DDX39A (DExD-box helicase 39A)
- MYL6 (myosin light chain 6)
- DDX17 (DEAD-box helicase 17)
- PARP1 (poly(ADP-ribose) polymerase 1)
- LDHB (lactate dehydrogenase B)
- HSPA1L (heat shock protein family A (Hsp70) member 1 like)
- LIMS2 (LIM zinc finger domain containing 2)
- RPL24 (ribosomal protein L24)
- LMNA (lamin A/C)
- SF3B3 (splicing factor 3b subunit 3)
- LARS1 (leucyl-tRNA synthetase 1)
- GAPDH (glyceraldehyde-3-phosphate dehydrogenase)
- RPL31 (ribosomal protein L31)
- SNRPE (small nuclear ribonucleoprotein polypeptide E)
- RPL29 (ribosomal protein L29)
- OGDHL (oxoglutarate dehydrogenase L)
- TUBB (tubulin beta class I)
- TOP2B (DNA topoisomerase II beta)
- RPS13 (ribosomal protein S13)
- EIF6 (eukaryotic translation initiation factor 6)
- RBM14 (RNA binding motif protein 14)
- HNRNPH2 (heterogeneous nuclear ribonucleoprotein H2)
- RPS4X (ribosomal protein S4 X-linked)
- SFPQ (splicing factor proline and glutamine rich)
- RPS14 (ribosomal protein S14)
- HNRNPU (heterogeneous nuclear ribonucleoprotein U)
- SNRPB2 (small nuclear ribonucleoprotein polypeptide B2)
- EEF1E1 (eukaryotic translation elongation factor 1 epsilon 1)
- RPL22 (ribosomal protein L22)
- DDX5 (DEAD-box helicase 5)
- KLC3 (kinesin light chain 3)
- RPS24 (ribosomal protein S24)
- DSP (desmoplakin)
- HSPD1 (heat shock protein family D (Hsp60) member 1)
- DCD (dermcidin)
- IMP3 (IMP U3 small nucleolar ribonucleoprotein 3)
- C4B (complement C4B (Chido/Rodgers blood group))
- RPL19 (ribosomal protein L19)
- HSPA1B (heat shock protein family A (Hsp70) member 1B)
- RPL30 (ribosomal protein L30)
- RPL3 (ribosomal protein L3)
- HNRNPUL1 (heterogeneous nuclear ribonucleoprotein U like 1)
- S100A8 (S100 calcium binding protein A8)
- HSPA9 (heat shock protein family A (Hsp70) member 9)
- KPNB1 (karyopherin subunit beta 1)
- EPRS1 (glutamyl-prolyl-tRNA synthetase 1)
- RUVBL2 (RuvB like AAA ATPase 2)
- NUCLEOLIN (nucleolin multifunctional protein)
- TOP2A (DNA topoisomerase II alpha)
- DYNC1H1 (dynein cytoplasmic 1 heavy chain 1)
- RPLP1 (ribosomal protein lateral stalk subunit P1)
- GTF2I (general transcription factor IIi)
- TUBA1B (tubulin alpha 1b)
- H2AC8 (H2A clustered histone 8)
- IQGAP1 (IQ motif containing GTPase activating protein 1)
- RPS15A (ribosomal protein S15a)
- DLST (dihydrolipoamide S-succinyltransferase)
- RPL23 (ribosomal protein L23)
- SMARCC1 (SWI/SNF related BAF chromatin remodeling complex subunit C1)
- DDB1 (damage specific DNA binding protein 1)
- NDRG1 (N-myc downstream regulated 1)
